# astrocyte-dopaminergic neuron signaling

Organism: Mus musculus
Source: Gene Ontology annotations
Aspect: biological process
Evidence codes: IMP mutant phenotype

Cell-cell signaling that mediates the transfer of information from an astrocyte to a dopaminergic neuron.

Genes annotated directly (3):
- Ctnnb1 (catenin beta 1): involved in, IMP (occurs in midbrain dopaminergic neuron) PMID:21752258
- Fzd1 (frizzled class receptor 1): involved in, IMP (occurs in midbrain dopaminergic neuron) PMID:21752258
- Wnt1 (WNT family member 1): involved in, IMP (occurs in midbrain) PMID:21752258

Identifier: GO:0036520
Synonyms: astrocyte-dopaminergic neuron cell signaling
Parent terms: is a glial cell-neuron signaling
